Set: REACTOME_SOMATIC_HYPERMUTATION_OF_IMMUNOGLOBULIN_GENES_BY_ERROR_PRONE_MISMATCH_REPAIR_MMR
Species: Mus musculus
Database: MSigDB 2026.2.Mm, Reactome pathways
Description: Somatic hypermutation of immunoglobulin genes by error-prone mismatch repair (MMR)
Exact source: R-MMU-9968295

Members (21):
Exo1, Mad2l2, Mlh1, Msh2, Msh6, Pcna, Pms2, Pold2, Polh, Rev1, Rev3l, Rfc1, Rfc2, Rfc3, Rfc4, Rfc5, Rps27a, Uba52, Uba52rt, Ubb, Ubc
